Disease: developmental disorder of mental health
Species: Drosophila melanogaster
Database: Alliance of Genome Resources disease annotations
Description: A disease of mental health that occur during a child's developmental period between birth and age 18 resulting in retarding of the child's psychological or physical development.
Identifier: DOID:0060037
Parent terms: is a disease of mental health
Child terms with annotated genes: specific developmental disorder (821); pervasive developmental disorder (175)
Further genes annotated only to more specific terms: 895
Evidence codes: IEA electronic annotation

Associated genes (23):
- ash1 (absent, small, or homeotic discs 1): implicated, CEA (P{KK100243}unspecified) PMID:28191889
- baz (bazooka): implicated, CEA (P{GD1384}unspecified) PMID:28191889
- cpa (capping protein alpha): implicated, CEA (cpa<69E>|cpa<107E>) PMID:32338762
- da (daughterless): implicated, CEA (P{GD4440}unspecified) PMID:28191889
- dlg1 (discs large 1): implicated, CEA (P{KK116285}unspecified) PMID:28191889; CEA (P{GD4689}unspecified) PMID:28191889
- dom (domino): implicated, CEA (P{GD1420}unspecified) PMID:28191889
- Gyf (Gigyf): implicated, CEA (P{GD7214}unspecified) PMID:28191889; CEA (P{KK101931}unspecified) PMID:28191889
- Hem (HEM-protein): implicated, CEA (P{KK100336}unspecified) PMID:28191889; CEA (P{GD11783}unspecified) PMID:28191889
- Lcch3 (Ligand-gated chloride channel homolog 3): implicated, CEA (P{KK100854}unspecified) PMID:28191889; CEA (P{GD3384}unspecified) PMID:28191889
- Naa15-16 (N(alpha)-acetyltransferase 15/16): implicated, CEA (P{KK101224}unspecified) PMID:28191889
- ND-20 (NADH dehydrogenase (ubiquinone) 20 kDa subunit): implicated via orthology, IEA based on NDUFS7 (Hsa)
- ND-20L (NADH dehydrogenase (ubiquinone) 20 kDa subunit-like): implicated via orthology, IEA based on NDUFS7 (Hsa)
- Nmdar2 (NMDA receptor 2): implicated, CEA (P{GD1621}unspecified) PMID:28191889
- PlexB (Plexin B): implicated, CEA (P{GD16420}unspecified) PMID:28191889; CEA (P{GD14473}unspecified) PMID:28191889
- raskol (raskol): implicated, CEA (P{KK110101}unspecified) PMID:28191889
- run (runt): implicated via orthology, IEA based on RUNX3 (Hsa)
- RunxA (Runt related A): implicated via orthology, IEA based on RUNX3 (Hsa)
- RunxB (Runt related B): implicated via orthology, IEA based on RUNX3 (Hsa)
- Sce (Sex combs extra): implicated via orthology, IEA based on spat-3 (Cel)
- Sin3A (Sin3A): implicated, CEA (P{GD4387}unspecified) PMID:28191889
- Ski6 (Ski6): implicated via orthology, IEA based on SKI6 (Sce)
- Smr (Smrter): implicated, CEA (P{KK102611}unspecified) PMID:28191889
- TkR99D (Tachykinin-like receptor at 99D): implicated via orthology, IEA based on TACR1 (Hsa)
